Organism: Homo sapiens
Source: Enrichr library DisGeNET
Set type: genes associated with a disease
Resource: https://www.disgenet.org

Genes (386):
ABCC9, ABO, ABRA, ACE, ACE2, ACKR3, ACTA2, ACTC1, ADAM17, ADAM33, ADIPOQ, ADM, ADORA2A, ADRB1, ADRB2, AGT, AGTR1, ALDH7A1, ALMS1, AMPD1, ANGPT1, ANGPT2, ANKRD1, ANXA2, APC,
APLNR, AR, ASXL2, ATF1, ATM, ATN1, ATP2A2, ATP6AP2, AXL, BAG3, BCL2, BCL9, BRCA1, BTNL9, CA8, CA9, CACNB2, CALM1, CALM2, CALM3, CALR, CASZ1, CBLIF, CCL2, CCN2,
CCND1, CD34, CD36, CD40, CD59, CDH1, CDH5, CDKN1B, CDKN2A, CFL2, CHPT1, CHRM2, CLDN5, CLIC2, CMD1B, CNN1, COL11A1, COL5A2, CPT1A, CPT2, CRP, CRYAB, CSF3, CSRNP1, CSRP3,
CST6, CTLA4, CTNNA3, CTRL, CXADR, CXCL12, CXCL8, CXCR4, CYP11B2, CYP2E1, DAG1, DBT, DDX53, DES, DMD, DNAH8, DNAJA3, DNAJB1, DNAJB1P1, DNAJC19, DNM2, DNMT1, DNTT, DOLK, DOT1L,
DROSHA, DSP, ECE1, ECI1, EDN1, EDNRA, EDNRB, EFEMP2, EGFR, ELANE, ELK3, ELN, ELP1, EMD, ENO1, EOMES, EPHB1, EPHB2, ERBB2, ERBIN, ESR1, EYA4, F3, FABP3, FAS,
FASLG, FASN, FAT1, FBXO32, FCGR2A, FHOD3, FKTN, FN1, FOXO1, FOXP1, FOXP3, FUT3, GAB1, GAPDH, GATA4, GATAD1, GCH1, GCLM, GJA1, GNAO1, GPX1, GPX3, GSTP1, HAND1, HFE,
HGF, HHEX, HIF1A, HIVEP1, HLA-C, HLA-DPB1, HLA-DQA1, HLA-DQB1, HLA-DQB2, HLA-DRB1, HOPX, HOXA10, HPRT1, HRC, HSD17B2, HSP90AA1, HSPA4, HSPB7, IFNB1, IGF1, IL10, IL17A, IL17RA, IL1B, IL1RN,
IL2, IL2RA, IL31, IL4, IL4R, IL6, IL7R, INSIG2, IRF1, IRF5, ISG20, ITGB1, KCNJ5, KCNJ8, KDM2A, KDR, KITLG, KNG1, KRT14, LAG3, LDB3, LMNA, LMO7, LMOD2, LOX,
LTBP4, LUM, LY75, MAOA, MAPK1, MAPK7, MAPK8, MARCKSL1, MAS1, MBL2, MDH1, MDM2, MIAT, MINDY3, MIR133B, MIR146A, MIR155, MIR208A, MIR208B, MIR21, MIR499A, MIR636, MIR638, MIR639, MIR646,
MIR671, MIRLET7B, MIRLET7I, MKI67, MMP1, MMP13, MMP14, MMP2, MMP9, MT-CO2, MT-CYB, MUC1, MUC2, MUC5AC, MYBPC3, MYC, MYH6, MYH7, MYL3, MYOCD, MYOZ1, MYOZ2, MYPN, NAMPT, NCAM1,
NCOA4, NCOA6, NEBL, NEK2, NIF3L1, NKX2-5, NLRP3, NOS3, NPPA, NPPB, NPR2, NPTXR, NR3C2, NUDT2, OBSCN, OSM, PAX6, PDCD1, PDCD4, PDE2A, PDE3A, PDK1, PDLIM3, PDPN, PECAM1,
PGM1, PGR, PHB1, PIK3CA, PIK3CB, PIK3CD, PIK3CG, PKP2, PLA2G7, PLEKHM2, PLIN2, PLN, PPARA, PRDM16, PRF1, PRG2, PRH1, PRH2, PRKCE, PRKD1, PROM1, PRPF6, PSEN1, PSEN2, PTEN,
PTGS2, PTPN11, PTPRC, RAC1, RAF1, RBM20, RBM39, RBM45, RENBP, RHOJ, RHOU, RNASE3, RRM2, RUNX3, RYR2, S100A2, S100A4, SCN2B, SCN5A, SDHA, SERPINE1, SERPINF1, SFRP1, SGCD, SIK1,
SLC22A5, SLC25A4, SLC25A5, SLC25A6, SLC2A1, SLC2A4, SLC3A2, SLC6A2, SOD2, SOX18, SOX2, SOX7, SPP1, SRF, STAT3, SULF2, SULT1E1, SYK, TACSTD2, TAFAZZIN, TBX20, TEK, TFAP2A, TGFB1, TGFB2,
TGM2, TIMM23, TIMP1, TLR4, TM7SF2, TMOD1, TMPO, TNF, TNFRSF1A, TNFRSF1B, TNNC1, TNNI3, TNNI3K, TNNT2, TP53, TPH2, TPM1, TRBV20OR9-2, TRPM7, TSHZ1, TTN, TUBB, TXNRD2, UCP1, VASH1,
VASP, VCL, VEGFA, VEGFD, VIM, VPS51, WDR12, WDTC1, XIRP1, XIRP2, ZNF418

Gene list: Cardiomyopathy, Familial Idiopathic
